Set: PMC7265432-41419 2020 2617 MOESM6 ESM.docx-0-40 Up-Regulated Genes And 23 Down-Regulated Genes In Three GEO Datasets
Species: Homo sapiens
Database: Enrichr library Rummagene signatures
Study: PMC7265432
Set type: gene sets mined from supplementary tables of open-access papers
Resource: https://rummagene.com/

Labelled up (41):
- PKM (pyruvate kinase M1/2)
- IFI27 (interferon alpha inducible protein 27)
- EXPH5 (exophilin 5)
- TNFAIP6 (TNF alpha induced protein 6)
- SLCO1B3 (solute carrier organic anion transporter family member 1B3)
- FGD6 (FYVE, RhoGEF and PH domain containing 6)
- TNIK (TRAF2 and NCK interacting kinase)
- MBOAT2 (membrane bound glycerophospholipid O-acyltransferase 2)
- PMEPA1 (prostate transmembrane protein, androgen induced 1)
- CKS2 (CDC28 protein kinase regulatory subunit 2)
- ASPM (assembly factor for spindle microtubules)
- EDNRA (endothelin receptor type A)
- SKIL (SKI like proto-oncogene)
- ADAM9 (ADAM metallopeptidase domain 9)
- HK2 (hexokinase 2)
- MMP1 (matrix metallopeptidase 1)
- LEMD1 (LEM domain containing 1)
- SLCO1B1 (solute carrier organic anion transporter family member 1B1)
- ICAM1 (intercellular adhesion molecule 1)
- ETV1 (ETS variant transcription factor 1)
- MX2 (MX dynamin like GTPase 2)
- IFI27L2 (interferon alpha inducible protein 27 like 2)
- MUC5B (mucin 5B, oligomeric mucus/gel-forming)
- TOP2A (DNA topoisomerase II alpha)
- BCL2A1 (BCL2 related protein A1)
- APOC1 (apolipoprotein C1)
- CLIC6 (CLIC family member 6)
- MYL9 (myosin light chain 9)
- NOX4 (NADPH oxidase 4)
- RASA2 (RAS p21 protein activator 2)
- FXYD5 (FXYD domain containing ion transport regulator 5)
- IFI27L1 (interferon alpha inducible protein 27 like 1)
- CYP3A5 (cytochrome P450 family 3 subfamily A member 5)
- MSLN (mesothelin)
- SLCO1B7 (solute carrier organic anion transporter family member 1B7 (putative))
- GPRC5A (G protein-coupled receptor class C group 5 member A)
- EMB (embigin)
- TWIST1 (twist family bHLH transcription factor 1)
- MX1 (MX dynamin like GTPase 1)
- HELLS (helicase, lymphoid specific)
- ANO1 (anoctamin 1)
